Organism: Gallus gallus
Source: Gene Ontology annotations
Aspect: molecular function
Evidence codes: IEA electronic annotation

Genes annotated directly (1):
- NOCT (nocturnin): enables, IEA

GO term: NADP phosphatase activity
Catalysis of the reaction: H2O + NADP+ = NAD+ + phosphate.
Identifier: GO:0019178
Parent terms: is a phosphatase activity
